mitochondrial respirasome assembly
Caenorhabditis elegans, Gene Ontology annotations

The aggregation, arrangement and bonding together of respiratory enzyme complexes I, III and IV of the mitochondrial inner membrane to form a large supercomplex.

Identifier: GO:0097250
Synonyms: mitochondrial respiratory chain supercomplex assembly; mitochondrial respiratory supercomplex assembly
Parent terms: is a mitochondrion organization; is a mitochondrial respiratory chain complex assembly
Aspect: biological process
Evidence codes: IBA biological aspect of ancestor; IEA electronic annotation

Genes annotated directly (3):
- M05D6.5 (HIG1 domain-containing protein): involved in, IBA
- T20D3.6 (HIG1 domain-containing protein): involved in, IBA
- F44E7.9 (Rab5-interacting protein): involved in, IEA
